microRNA set: regulation of synapse structure or activity (GO:0050803)
Species: Mus musculus
Database: miEAA, GO Annotations indirect mature

microRNAs (30):
- mmu-miR-106a-5p
- mmu-miR-1199-5p
- mmu-miR-129-1-3p
- mmu-miR-129-2-3p
- mmu-miR-129-5p
- mmu-miR-1306-5p
- mmu-miR-135a-5p
- mmu-miR-136-5p
- mmu-miR-15a-5p
- mmu-miR-16-5p
- mmu-miR-17-5p
- mmu-miR-1896
- mmu-miR-19b-3p
- mmu-miR-200b-3p
- mmu-miR-202-5p
- mmu-miR-20a-5p
- mmu-miR-301b-3p
- mmu-miR-3064-5p
- mmu-miR-3085-3p
- mmu-miR-324-3p
- mmu-miR-329-3p
- mmu-miR-331-3p
- mmu-miR-3470a
- mmu-miR-362-3p
- mmu-miR-425-5p
- mmu-miR-467b-5p
- mmu-miR-503-5p
- mmu-miR-541-5p
- mmu-miR-664-3p
- mmu-miR-712-5p
